EDEM1 (Homo sapiens): relations recorded in curated interaction databases

EDEM1 interacts with ACBD5 (BioGRID) [PMID 32423001]; ACSL4 (IntAct/BioGRID) [PMID 26496610]; ALDH3A2 (BioGRID) [PMID 32423001]; AMFR (BioGRID) [PMID 32423001]; ANKZF1 (BioGRID) [PMID 32423001]; ANXA7 (BioGRID) [PMID 32423001]; APP (BioGRID) [PMID 35008544]; ASGR1 (BioGRID) [PMID 23233672]; ASGR2 (BioGRID) [PMID 21062743]; ATG16L1 (BioGRID) [PMID 32423001]; ATG2A (BioGRID) [PMID 32423001]; ATG2B (BioGRID) [PMID 32423001]; ATG3 (BioGRID) [PMID 32423001]; ATG7 (BioGRID) [PMID 32423001]; ATG9A (BioGRID) [PMID 32423001]; ATL3 (BioGRID) [PMID 32423001]; ATM (BioGRID) [PMID 32423001]; ATP6V0A2 (BioGRID) [PMID 33961781]; AUP1 (BioGRID) [PMID 32423001]; BACE1 (BioGRID) [PMID 32423001]; BECN1 (BioGRID) [PMID 32423001]; BZW1 (IntAct/BioGRID) [PMID 17353931]; CALR (BioGRID) [PMID 32423001]; CANX (IntAct/BioGRID/HPRD) [PMID 12610305, 17360537, 21632540, 22119785, 24910992, 32423001]; CAPN1 (BioGRID) [PMID 32423001].
EDEM1 interacts with CCDC47 (BioGRID) [PMID 32423001]; CD3D (BioGRID) [PMID 33961781]; CDCP2 (BioGRID) [PMID 33961781]; CHD9 (IntAct/BioGRID) [PMID 26496610]; CHMP6 (BioGRID) [PMID 32423001]; CHRNA4 (BioGRID) [PMID 33961781]; CLTC (BioGRID) [PMID 32423001]; DDOST (BioGRID) [PMID 32423001]; DERL1 (BioGRID) [PMID 17360537]; DERL2 (BioGRID) [PMID 17360537, 32423001]; DNAJB11 (BioGRID) [PMID 32423001, 33671632]; DNAJB12 (BioGRID) [PMID 32423001, 33671632]; DNAJB9 (BioGRID) [PMID 32423001]; DNAJC10 (BioGRID) [PMID 21632540, 32423001]; DNAJC3 (BioGRID) [PMID 32423001]; DNM1L (BioGRID) [PMID 32423001]; ECPAS (BioGRID) [PMID 32423001]; EDEM3 (BioGRID) [PMID 32423001]; EGFR (BioGRID) [PMID 28065597]; EI24 (BioGRID) [PMID 32423001]; EIF4G1 (BioGRID) [PMID 32423001]; ELAVL1 (BioGRID) [PMID 19322201]; EP300 (BioGRID) [PMID 32423001]; EPG5 (BioGRID) [PMID 32423001]; ERLEC1 (BioGRID) [PMID 32423001].
EDEM1 interacts with ERLIN1 (BioGRID) [PMID 32423001]; ERLIN2 (BioGRID) [PMID 32423001]; ERP44 (BioGRID) [PMID 32423001]; ESYT1 (IntAct/BioGRID) [PMID 22119785]; FAF1 (BioGRID) [PMID 32423001]; FAF2 (BioGRID) [PMID 32423001]; FBXO6 (BioGRID) [PMID 32409323]; FBXO7 (BioGRID) [PMID 32423001]; FOXRED2 (BioGRID) [PMID 32423001]; GALNT6 (IntAct/BioGRID) [PMID 28514442]; GET4 (BioGRID) [PMID 32423001]; GNAI3 (BioGRID) [PMID 32423001]; GOLGA2 (BioGRID) [PMID 32423001]; GSK3B (BioGRID) [PMID 32423001]; HERC1 (BioGRID) [PMID 32423001]; HLA-B (BioGRID) [PMID 25132672]; HMOX1 (BioGRID) [PMID 32423001]; HSP90AA1 (BioGRID) [PMID 32423001]; HSP90B1 (BioGRID) [PMID 32423001, 33671632]; HSPA5 (BioGRID) [PMID 32423001]; HSPA8 (BioGRID) [PMID 32423001]; HTT (BioGRID) [PMID 32423001]; HYOU1 (BioGRID) [PMID 32423001]; LAMP1 (BioGRID) [PMID 32423001]; LAMP2 (BioGRID) [PMID 32423001].
EDEM1 interacts with LARP1 (BioGRID) [PMID 32423001]; LIN28A (IntAct) [PMID 34816099]; LLCFC1 (BioGRID) [PMID 33961781]; LMAN1 (BioGRID) [PMID 32423001]; LOXL3 (IntAct/BioGRID) [PMID 28514442, 33961781]; LYZL1 (IntAct/BioGRID) [PMID 28514442, 33961781]; LYZL2 (IntAct/BioGRID) [PMID 28514442, 33961781]; MAN1B1 (BioGRID) [PMID 32423001]; MAP1S (BioGRID) [PMID 32423001]; MCL1 (BioGRID) [PMID 32423001]; MCOLN1 (BioGRID) [PMID 32423001]; METTL14 (BioGRID) [PMID 36597993]; MFN1 (BioGRID) [PMID 32423001]; MFN2 (BioGRID) [PMID 32423001]; MMS19 (BioGRID) [PMID 22678362]; MPPE1 (IntAct/BioGRID) [PMID 28514442, 33961781]; MS4A15 (BioGRID) [PMID 33961781]; MSH5 (BioGRID) [PMID 33961781]; MTCH1 (IntAct/BioGRID) [PMID 22119785, 33961781]; MTDH (BioGRID) [PMID 32423001]; MTM1 (BioGRID) [PMID 28675297]; MTMR3 (BioGRID) [PMID 32423001]; MTOR (BioGRID) [PMID 32423001]; MUL1 (BioGRID) [PMID 33961781]; NAAA (IntAct/BioGRID) [PMID 26186194, 28514442, 33961781].
EDEM1 interacts with NAMPT (BioGRID) [PMID 32423001]; NCEH1 (BioGRID) [PMID 33961781]; NMS (BioGRID) [PMID 33961781]; NPC1 (BioGRID) [PMID 32423001]; NPLOC4 (BioGRID) [PMID 32423001]; OMA1 (BioGRID) [PMID 33961781]; OR1M1 (BioGRID) [PMID 33961781]; OS9 (BioGRID) [PMID 32423001, 33671632]; P3H1 (BioGRID) [PMID 33671632]; P4HB (IntAct/BioGRID) [PMID 26496610, 32423001]; PDIA4 (BioGRID) [PMID 33671632]; PGAM5 (BioGRID) [PMID 32423001]; PHF6 (IntAct/BioGRID) [PMID 26496610]; PIK3R2 (BioGRID) [PMID 32423001]; PIP4K2A (BioGRID) [PMID 32423001]; PIP4K2B (BioGRID) [PMID 32423001]; PIP4K2C (BioGRID) [PMID 32423001]; PNISR (IntAct/BioGRID) [PMID 26496610]; PPIB (BioGRID) [PMID 33671632]; PRKAA1 (BioGRID) [PMID 32423001]; PSMC6 (BioGRID) [PMID 32423001]; PSMD14 (IntAct/BioGRID) [PMID 26496610]; RAB12 (BioGRID) [PMID 32423001]; RAB7A (BioGRID) [PMID 32423001]; RB1CC1 (BioGRID) [PMID 32423001].
EDEM1 interacts with RHBDD1 (BioGRID) [PMID 32423001]; RHBDD2 (BioGRID) [PMID 32423001]; RHO (BioGRID) [PMID 19934218]; RLN1 (BioGRID) [PMID 33961781]; RNF121 (BioGRID) [PMID 32423001]; RNF139 (BioGRID) [PMID 32423001]; RNF5 (BioGRID) [PMID 32423001]; ROCK1 (BioGRID) [PMID 32423001]; RPN1 (BioGRID) [PMID 32423001]; RPTOR (BioGRID) [PMID 32423001]; RRAGA (BioGRID) [PMID 32423001]; S100A8 (BioGRID) [PMID 32423001]; S100A9 (BioGRID) [PMID 32423001]; SAMM50 (BioGRID) [PMID 32423001]; SEC61B (BioGRID) [PMID 17360537, 32423001]; SEC62 (BioGRID) [PMID 32423001]; SEL1L (BioGRID) [PMID 19524542, 21632540, 24910992, 32423001, 33671632]; SELENOS (BioGRID) [PMID 33671632]; SERPINA1 (BioGRID) [PMID 30021839, 32423001]; SESN2 (BioGRID) [PMID 32423001]; SGTA (BioGRID) [PMID 32423001]; SGTB (BioGRID) [PMID 32423001]; SH3GLB1 (BioGRID) [PMID 32423001]; SHH (BioGRID) [PMID 24910992]; SIRT6 (BioGRID) [PMID 33961781].
EDEM1 interacts with SQSTM1 (BioGRID) [PMID 24664425, 32423001]; SSR1 (IntAct/BioGRID) [PMID 17380188]; STT3A (BioGRID) [PMID 32423001]; STT3B (BioGRID) [PMID 32423001]; STUB1 (BioGRID) [PMID 32423001]; STX17 (BioGRID) [PMID 32423001]; SUFU (IntAct/BioGRID) [PMID 26496610, 33961781]; SUPT5H (BioGRID) [PMID 32423001]; SYVN1 (BioGRID) [PMID 32423001]; TAB2 (BioGRID) [PMID 32423001]; TBC1D5 (BioGRID) [PMID 32423001]; TBK1 (BioGRID) [PMID 32423001]; TEX264 (BioGRID) [PMID 32423001]; TGOLN2 (BioGRID) [PMID 35696571]; TMEM259 (BioGRID) [PMID 32423001]; TMUB1 (BioGRID) [PMID 32423001]; TMUB2 (BioGRID) [PMID 32423001]; TP53 (BioGRID) [PMID 32423001]; TRIM25 (BioGRID) [PMID 32423001]; TSC1 (BioGRID) [PMID 32423001]; TSC2 (BioGRID) [PMID 32423001]; TSG101 (BioGRID) [PMID 32423001]; UBE2J1 (BioGRID) [PMID 32423001, 33671632]; UBE4A (BioGRID) [PMID 32423001]; UBE4B (BioGRID) [PMID 32423001].
EDEM1 interacts with UBQLN1 (BioGRID) [PMID 32423001]; UBQLN2 (IntAct/BioGRID) [PMID 22119785, 32423001]; UBR1 (BioGRID) [PMID 33961781]; UBXN4 (BioGRID) [PMID 32423001]; UBXN8 (BioGRID) [PMID 32423001]; UGGT1 (BioGRID) [PMID 32423001, 33671632]; UGGT2 (BioGRID) [PMID 32423001]; USP10 (BioGRID) [PMID 32423001]; USP25 (BioGRID) [PMID 32423001]; USP33 (BioGRID) [PMID 32423001]; VCP (BioGRID) [PMID 32423001]; VMA21 (BioGRID) [PMID 33961781]; VMP1 (BioGRID) [PMID 32423001]; VPS13A (BioGRID) [PMID 32423001]; VPS18 (BioGRID) [PMID 32423001]; VPS36 (BioGRID) [PMID 32423001]; VPS39 (BioGRID) [PMID 32423001]; VPS51 (BioGRID) [PMID 32423001]; VTI1A (BioGRID) [PMID 32423001]; WAC (BioGRID) [PMID 32423001]; WDFY3 (BioGRID) [PMID 32423001]; WDR45 (BioGRID) [PMID 32423001]; WDR6 (BioGRID) [PMID 32423001]; WFS1 (BioGRID) [PMID 32423001]; XYLT2 (BioGRID) [PMID 33961781].
EDEM1 interacts with ZACN (IntAct/BioGRID) [PMID 26186194, 28514442, 33961781]; ZFYVE1 (BioGRID) [PMID 32423001].